Organism: Mus musculus
Source: miEAA, GO Annotations indirect mature

microRNAs (8):
mmu-miR-297a-5p mmu-miR-3097-3p mmu-miR-329-3p mmu-miR-3473d mmu-miR-362-3p mmu-miR-544-5p mmu-miR-674-5p mmu-miR-717

microRNA set: endosomal vesicle fusion (GO:0034058)
